# autosomal recessive hyperinsulinism due to SUR1 deficiency

Organism: Homo sapiens
Source: GenCC gene-disease validity submissions

Genes (1):
- ABCC8 (ATP binding cassette subfamily C member 8): supportive (autosomal recessive, Orphanet) PMID:15562009 PMID:25733449

Identifier: MONDO:0019333
